Gene group: Super elongation complex
Species: Homo sapiens
Database: HGNC gene groups
Description: The super elongation complex (SEC) consists of the RNA polymerase II (Pol II) elongation factors eleven-nineteen Lys-rich leukaemia (ELL) proteins, positive transcription elongation factor b (P-TEFb) and several frequent mixed lineage leukaemia (MLL) translocation partners. It is one of the most active P-TEFb-containing complexes required for rapid transcriptional induction in the presence or absence of paused Pol II. The SEC was found to regulate the transcriptional elongation checkpoint control (TECC) stage of transcription, and misregulation of this stage is associated with cancer pathogenesis.
Identifier: HGNC group 1280
Child terms with annotated genes: P-TEFb complex subunits (9)

Members (9):
ELL2 AFF3 MLLT1 ELL ELL3 AFF2 AFF1 AFF4 MLLT3

Further genes annotated to more specific terms (9):
MEPCE CCNT2 CDK9 LARP7 CCNT1 HEXIM2 RN7SK HEXIM1 CCNK
